regulation of T cell mediated cytotoxicity
Sus scrofa, Gene Ontology annotations

Any process that modulates the frequency, rate, or extent of T cell mediated cytotoxicity.

Identifier: GO:0001914
Synonyms: regulation of T cell mediated apoptosis; regulation of T cell mediated cell death; regulation of T cell mediated cell killing; regulation of T lymphocyte mediated cytotoxicity; regulation of T-cell mediated apoptosis; regulation of T-cell mediated cell death
Parent terms: is a regulation of leukocyte mediated cytotoxicity; is a regulation of T cell mediated immunity
Regulates: regulates T cell mediated cytotoxicity
Child terms with annotated genes: negative regulation of T cell mediated cytotoxicity (2); positive regulation of T cell mediated cytotoxicity (16); regulation of T cell mediated cytotoxicity directed against tumor cell target (1)
Aspect: biological process
Evidence codes: IEA electronic annotation

Genes annotated directly (2):
- RIPK3 (receptor interacting serine/threonine kinase 3): involved in, IEA
- AGER (advanced glycosylation end-product specific receptor): involved in, IEA

Further genes annotated to more specific terms (18):
- A0A286ZLI7
- A0A287A642
- A0A287B6K9
- AZGP1 (alpha-2-glycoprotein 1, zinc-binding)
- CD1.1 (CD1 antigen)
- CD1B
- CD1D (CD1d molecule)
- CD1E (CD1e molecule)
- IL12A (interleukin 12A)
- IL12B (interleukin 12B)
- IL23A (interleukin 23 subunit alpha)
- K7GLN3
- KLRD1 (killer cell lectin like receptor D1)
- LOC100521998 (retinoic acid early transcript 1E-like)
- LOC106508817 (retinoic acid early transcript 1E-like)
- PTPRC (protein tyrosine phosphatase receptor type C)
- SLC22A13 (solute carrier family 22 member 13)
- ULBP1 (UL16 binding protein 1)
